GO0014912 negative regulation of smooth muscle cell migration
Mus musculus, miEAA, miRWalk GO mature

microRNAs (8):
mmu-miR-340-5p, mmu-miR-15a-5p, mmu-miR-149-5p, mmu-miR-541-5p, mmu-miR-19b-3p, mmu-miR-34b-5p, mmu-miR-24-3p, mmu-miR-136-5p
